microRNA set: intracellular lipid transport
Species: Homo sapiens
Database: miEAA, miRPathDB GO Biological process mature

microRNAs (3):
hsa-miR-378a-3p, hsa-miR-33a-5p, hsa-miR-128-3p
